# homologous chromosome pairing at meiosis (GO:0007129)

Organism: Mus musculus
Source: miEAA, GO Annotations indirect mature

microRNAs (27):
mmu-miR-1960, mmu-miR-3110-5p, mmu-miR-674-5p, mmu-miR-3473c, mmu-miR-30e-5p, mmu-miR-713, mmu-miR-30c-5p, mmu-miR-709, mmu-miR-5125, mmu-miR-544-5p, mmu-miR-759, mmu-miR-5135, mmu-miR-362-5p, mmu-miR-136-5p, mmu-miR-3473d, mmu-miR-1195, mmu-miR-16-5p, mmu-miR-3097-3p, mmu-miR-124-3p, mmu-miR-298-5p, mmu-miR-1981-5p, mmu-miR-30a-5p, mmu-miR-497a-5p, mmu-miR-1971, mmu-miR-195a-5p,
mmu-miR-717, mmu-miR-509-5p
